FOXE3 (forkhead box E3)
Homo sapiens, ChEA3 tissue library, innate immunity

Content: genes co-expressed with the factor in samples of this tissue

Co-expressed genes (300):
CTNNAL1, ESPNL, FOXQ1, NPR1, QPRT, ITPRIPL1, SLC27A3, GPT, MAN1C1, TAL1, CDR2L, SLC9A5, HR, RRP1B, GALNT18, TACSTD2, FZD2, CARD9, FFAR4, AQP3, CD1A, PALD1, C1orf115, CD1B, PPP1R16A,
RHO, ALOX15, RFXAP, FURIN, ISYNA1, CA5AP1, FCER2, TMEM45B, RASSF7, RAB33A, GASK1A, NAGPA, ROGDI, DUOX1, RBMS2, KCNK6, ACOT7, MID2, KCTD17, DUOXA1, CLEC10A, AL513523.1, AL513523.2, CD1E, APOL4,
MIR1199, KIFC2, WNT5B, DCANP1, CLDN3, CXCR2P1, FKBP1B, STK32C, GUCA1A, CYP4F2, FHOD1, AKAP5, XKR3, RAB15, SLC12A9, RRS1, DUXAP2, NMNAT3, SPINT2, EVL, RP4-620F22.3, RAMP1, ITIH6, GCSHP4, ADAM15,
SUFU, AGPAT1, PRSS3, ENTREP1, NXPH3, TTC9C, GPD1L, PPP1R7, UTF1, SPR, TAPT1, REEP5, KIAA1671, PRPS1, CHCHD7, HOMER2, TMEM102, CTTNBP2, RHPN1, ADAM12, SPN, ARHGEF15, DHRS2, RP11-136C24.3, CLEC4A,
PRRX2, PRAG1, C10orf105, VASH1, SLC35F3, RAP1GAP, SLX4, KHDC1L, GSN, CISH, MRTFA, CRH, FGL2, SEPHS1, MOCOS, PTPRO, PPM1F, MYORG, CCDC88B, DUOXA2, CMTM8, DUOX2, POLD1, ELK1P1, CEBPA,
HNRNPUL2, PFKP, BLTP2, FAM53A, TTC7A, TMEM273, FUT7, ADAMTSL4, RP11-38O14.5, PDLIM4, GPR20, CIDEA, GPX3, AP2M1, TPRG1, TSKS, VCL, CD200R1, B3GNT6, GDF9, TSC22D4, CTD-2054N24.1, RUFY4, NXF4, GDPD5,
FCER1A, PIGZ, EPS8L2, MAOA, TLE5, AC009133.22, CD164L2, FCHO1, MPTX1, SLC33A2, KCNK13, RP11-368N21.1, CLDN1, TIFAB, PCP2, MYO18A, NAAA, TGFBR3L, PELP1, BAP1, MMP25, SPINT1, APOBR, PFKL, CRYBB3,
TRIM10, FAM90A1, TAX1BP3, ZBTB46, DHRS11, IL27RA, TRPV1, CD74, NDRG2, DOK2, SUOX, NR2F6, PGP, CREBL2, RP5-850E9.3, PPM1L, PALLD, LIPA, MYZAP, LDHD, PELI3, EGLN3, PACS2, CXCR1, CERK,
NT5DC4, BRICD5, SLC30A4, CABIN1, DPP9, AIFM1, SNX8, EMB, DNASE1L3, CLEC14A, MFSD6, TPRN, TRBV26OR9-2, TRIM28, AUH, EDDM3B, CD1C, UNC119, HACD2, POU5F1P3, XXYLT1, HPS5, RNASE6, SULF2, FOXJ2,
NUDT19P3, WDFY4, ARHGAP9, MMP12, NFXL1, PARM1, HLA-DRB1, SMARCD2, DMWD, GRIN3B, CCL14, SHPK, MFNG, MCUR1, BDKRB2, PHOSPHO1, DCLK3, PRR15, SSH3, RGS14, MTARC2, PPM1M, FGD2, EPB41L2, TSPAN15,
CLIC2, NAA40, NAT8B, TTC13, APBB1IP, HYAL3, RP11-229P13.27, SIGLEC10, PTGER3, MAFA, CSNK1G2, ATP5F1AP2, CST3, SLC25A48, RP11-404P21.8, CCNH, EPS8L1, QSOX1, C8orf82, IL1RAP, CD209, IKZF4, SYNGR2, LRRC45, ATP6V1B1,
PHETA1, TRABD2A, TRIM15, ZFP69, RNH1, LSR, PPP1R14A, CBX6, CCL13, SEPHS1P6, BATF3, KIAA2013, PLCB2, CAPN14, ACSF2, GAS6, MAP3K6, SLA, GSTT1, MYRF, NAGA, RTKN, PPFIBP2, PHETA2, CTSC
